# phosphatidylinositol-3,4-bisphosphate binding (GO:0043325)

Organism: Homo sapiens
Source: miEAA, GO Annotations indirect mature

microRNAs (496):
hsa-let-7b-5p, hsa-let-7e-3p, hsa-let-7g-5p, hsa-miR-100-5p, hsa-miR-101-3p, hsa-miR-103a-3p, hsa-miR-103b, hsa-miR-105-5p, hsa-miR-106a-5p, hsa-miR-106b-5p, hsa-miR-107, hsa-miR-10b-5p, hsa-miR-1179, hsa-miR-1183, hsa-miR-1193, hsa-miR-1206, hsa-miR-1207-3p, hsa-miR-122-5p, hsa-miR-1224-3p, hsa-miR-1227-3p, hsa-miR-1228-3p, hsa-miR-1237-3p, hsa-miR-124-3p, hsa-miR-124-5p, hsa-miR-1247-3p,
hsa-miR-1248, hsa-miR-1250-3p, hsa-miR-1256, hsa-miR-125a-3p, hsa-miR-125a-5p, hsa-miR-125b-2-3p, hsa-miR-125b-5p, hsa-miR-126-3p, hsa-miR-1273h-5p, hsa-miR-1275, hsa-miR-1276, hsa-miR-1278, hsa-miR-128-3p, hsa-miR-1281, hsa-miR-1287-5p, hsa-miR-129-5p, hsa-miR-1292-3p, hsa-miR-1293, hsa-miR-1296-3p, hsa-miR-1304-3p, hsa-miR-1307-3p, hsa-miR-130b-3p, hsa-miR-130b-5p, hsa-miR-1323, hsa-miR-133b,
hsa-miR-1343-3p, hsa-miR-138-2-3p, hsa-miR-138-5p, hsa-miR-143-3p, hsa-miR-143-5p, hsa-miR-145-5p, hsa-miR-1470, hsa-miR-148a-3p, hsa-miR-148b-3p, hsa-miR-149-3p, hsa-miR-149-5p, hsa-miR-150-5p, hsa-miR-151a-3p, hsa-miR-153-5p, hsa-miR-155-5p, hsa-miR-15a-5p, hsa-miR-15b-5p, hsa-miR-16-5p, hsa-miR-17-5p, hsa-miR-183-3p, hsa-miR-184, hsa-miR-185-3p, hsa-miR-185-5p, hsa-miR-186-3p, hsa-miR-186-5p,
hsa-miR-188-5p, hsa-miR-190a-3p, hsa-miR-1915-3p, hsa-miR-1915-5p, hsa-miR-192-3p, hsa-miR-192-5p, hsa-miR-193a-3p, hsa-miR-193b-3p, hsa-miR-194-3p, hsa-miR-195-5p, hsa-miR-196b-5p, hsa-miR-1976, hsa-miR-199a-3p, hsa-miR-19a-3p, hsa-miR-19b-3p, hsa-miR-204-3p, hsa-miR-205-3p, hsa-miR-206, hsa-miR-208a-3p, hsa-miR-208b-3p, hsa-miR-20a-5p, hsa-miR-20b-3p, hsa-miR-20b-5p, hsa-miR-21-5p, hsa-miR-210-3p,
hsa-miR-210-5p, hsa-miR-2116-3p, hsa-miR-215-5p, hsa-miR-218-5p, hsa-miR-22-3p, hsa-miR-221-3p, hsa-miR-2276-3p, hsa-miR-23a-3p, hsa-miR-24-3p, hsa-miR-25-3p, hsa-miR-26b-5p, hsa-miR-27a-3p, hsa-miR-27a-5p, hsa-miR-27b-3p, hsa-miR-2861, hsa-miR-296-5p, hsa-miR-301a-5p, hsa-miR-301b-5p, hsa-miR-302a-3p, hsa-miR-302b-3p, hsa-miR-302c-3p, hsa-miR-302d-3p, hsa-miR-302e, hsa-miR-30b-3p, hsa-miR-30c-1-3p,
hsa-miR-30c-2-3p, hsa-miR-30d-5p, hsa-miR-3116, hsa-miR-3122, hsa-miR-3135b, hsa-miR-3136-3p, hsa-miR-3137, hsa-miR-3145-3p, hsa-miR-3148, hsa-miR-3150a-5p, hsa-miR-3150b-5p, hsa-miR-3151-5p, hsa-miR-3157-3p, hsa-miR-3165, hsa-miR-3180, hsa-miR-3180-3p, hsa-miR-3180-5p, hsa-miR-3185, hsa-miR-3191-5p, hsa-miR-3196, hsa-miR-3199, hsa-miR-32-5p, hsa-miR-326, hsa-miR-328-5p, hsa-miR-329-3p,
hsa-miR-330-5p, hsa-miR-335-5p, hsa-miR-338-3p, hsa-miR-340-5p, hsa-miR-342-3p, hsa-miR-345-5p, hsa-miR-34a-3p, hsa-miR-34a-5p, hsa-miR-3529-3p, hsa-miR-361-3p, hsa-miR-3613-3p, hsa-miR-362-3p, hsa-miR-3622a-3p, hsa-miR-3622a-5p, hsa-miR-3622b-3p, hsa-miR-363-3p, hsa-miR-363-5p, hsa-miR-3650, hsa-miR-3652, hsa-miR-365a-3p, hsa-miR-365a-5p, hsa-miR-365b-3p, hsa-miR-365b-5p, hsa-miR-3660, hsa-miR-3663-5p,
hsa-miR-3667-5p, hsa-miR-367-3p, hsa-miR-3689a-3p, hsa-miR-3689b-3p, hsa-miR-3689c, hsa-miR-371a-5p, hsa-miR-371b-5p, hsa-miR-372-3p, hsa-miR-372-5p, hsa-miR-373-3p, hsa-miR-373-5p, hsa-miR-374a-5p, hsa-miR-374b-5p, hsa-miR-375-3p, hsa-miR-378a-3p, hsa-miR-378a-5p, hsa-miR-378b, hsa-miR-378c, hsa-miR-378d, hsa-miR-378e, hsa-miR-378f, hsa-miR-378h, hsa-miR-378i, hsa-miR-382-3p, hsa-miR-383-3p,
hsa-miR-3913-5p, hsa-miR-3923, hsa-miR-3926, hsa-miR-3929, hsa-miR-3934-5p, hsa-miR-3936, hsa-miR-3941, hsa-miR-3973, hsa-miR-409-3p, hsa-miR-411-5p, hsa-miR-422a, hsa-miR-424-5p, hsa-miR-4256, hsa-miR-4266, hsa-miR-4271, hsa-miR-4272, hsa-miR-4279, hsa-miR-4282, hsa-miR-4284, hsa-miR-4290, hsa-miR-4310, hsa-miR-432-3p, hsa-miR-433-3p, hsa-miR-4422, hsa-miR-4430,
hsa-miR-4437, hsa-miR-4438, hsa-miR-4447, hsa-miR-4452, hsa-miR-4455, hsa-miR-4469, hsa-miR-4470, hsa-miR-4472, hsa-miR-4474-5p, hsa-miR-4477a, hsa-miR-4478, hsa-miR-4482-3p, hsa-miR-4483, hsa-miR-4485-5p, hsa-miR-4489, hsa-miR-449b-3p, hsa-miR-450a-1-3p, hsa-miR-4512, hsa-miR-451a, hsa-miR-4523, hsa-miR-4524a-5p, hsa-miR-4524b-5p, hsa-miR-4525, hsa-miR-4526, hsa-miR-4528,
hsa-miR-454-5p, hsa-miR-4638-3p, hsa-miR-4638-5p, hsa-miR-4641, hsa-miR-4646-5p, hsa-miR-4651, hsa-miR-4652-3p, hsa-miR-4659a-3p, hsa-miR-4659b-3p, hsa-miR-466, hsa-miR-4662a-5p, hsa-miR-4665-5p, hsa-miR-4667-3p, hsa-miR-4668-3p, hsa-miR-4668-5p, hsa-miR-4672, hsa-miR-4674, hsa-miR-4678, hsa-miR-4689, hsa-miR-4690-3p, hsa-miR-4695-3p, hsa-miR-4695-5p, hsa-miR-4708-5p, hsa-miR-4715-3p, hsa-miR-4720-5p,
hsa-miR-4722-3p, hsa-miR-4723-5p, hsa-miR-4725-3p, hsa-miR-4726-3p, hsa-miR-4728-5p, hsa-miR-4731-5p, hsa-miR-4733-5p, hsa-miR-4735-5p, hsa-miR-4742-3p, hsa-miR-4747-5p, hsa-miR-4753-3p, hsa-miR-4757-3p, hsa-miR-4762-3p, hsa-miR-4768-5p, hsa-miR-4770, hsa-miR-4775, hsa-miR-4779, hsa-miR-4787-5p, hsa-miR-4795-3p, hsa-miR-4799-3p, hsa-miR-485-5p, hsa-miR-493-5p, hsa-miR-494-3p, hsa-miR-495-3p, hsa-miR-496,
hsa-miR-497-5p, hsa-miR-498-5p, hsa-miR-4999-3p, hsa-miR-499a-5p, hsa-miR-5007-5p, hsa-miR-5010-5p, hsa-miR-5011-5p, hsa-miR-503-5p, hsa-miR-504-3p, hsa-miR-5089-5p, hsa-miR-512-3p, hsa-miR-513c-5p, hsa-miR-514b-5p, hsa-miR-518a-5p, hsa-miR-518c-5p, hsa-miR-5195-3p, hsa-miR-5196-5p, hsa-miR-5197-5p, hsa-miR-519d-3p, hsa-miR-520a-3p, hsa-miR-520a-5p, hsa-miR-520b-3p, hsa-miR-520c-3p, hsa-miR-520d-3p, hsa-miR-520e-3p,
hsa-miR-520f-3p, hsa-miR-520g-3p, hsa-miR-520h, hsa-miR-525-5p, hsa-miR-526b-3p, hsa-miR-527, hsa-miR-542-3p, hsa-miR-545-3p, hsa-miR-548ag, hsa-miR-548ai, hsa-miR-548an, hsa-miR-548ao-3p, hsa-miR-548ba, hsa-miR-548c-3p, hsa-miR-548e-5p, hsa-miR-548o-3p, hsa-miR-548s, hsa-miR-552-5p, hsa-miR-5571-5p, hsa-miR-5580-5p, hsa-miR-5588-5p, hsa-miR-5589-5p, hsa-miR-5681a, hsa-miR-5685, hsa-miR-5693,
hsa-miR-5696, hsa-miR-5697, hsa-miR-5698, hsa-miR-570-5p, hsa-miR-579-3p, hsa-miR-590-3p, hsa-miR-590-5p, hsa-miR-591, hsa-miR-595, hsa-miR-598-3p, hsa-miR-603, hsa-miR-6074, hsa-miR-608, hsa-miR-6088, hsa-miR-6131, hsa-miR-6134, hsa-miR-616-5p, hsa-miR-619-5p, hsa-miR-625-3p, hsa-miR-625-5p, hsa-miR-630, hsa-miR-634, hsa-miR-636, hsa-miR-637, hsa-miR-640,
hsa-miR-642a-3p, hsa-miR-642b-3p, hsa-miR-646, hsa-miR-648, hsa-miR-6499-3p, hsa-miR-6502-3p, hsa-miR-6503-3p, hsa-miR-6504-3p, hsa-miR-6506-5p, hsa-miR-6507-5p, hsa-miR-651-5p, hsa-miR-6512-3p, hsa-miR-6513-5p, hsa-miR-654-3p, hsa-miR-664a-3p, hsa-miR-664b-3p, hsa-miR-6719-3p, hsa-miR-6720-5p, hsa-miR-6724-5p, hsa-miR-6727-3p, hsa-miR-6727-5p, hsa-miR-6730-3p, hsa-miR-6732-5p, hsa-miR-6741-3p, hsa-miR-6742-3p,
hsa-miR-6745, hsa-miR-6747-3p, hsa-miR-6749-3p, hsa-miR-6752-3p, hsa-miR-6752-5p, hsa-miR-6756-5p, hsa-miR-6762-5p, hsa-miR-6764-3p, hsa-miR-6764-5p, hsa-miR-6765-3p, hsa-miR-6766-5p, hsa-miR-6773-5p, hsa-miR-6777-3p, hsa-miR-6778-3p, hsa-miR-6779-5p, hsa-miR-6780a-5p, hsa-miR-6780b-5p, hsa-miR-6782-5p, hsa-miR-6783-3p, hsa-miR-6785-5p, hsa-miR-6788-5p, hsa-miR-6790-3p, hsa-miR-6791-3p, hsa-miR-6795-5p, hsa-miR-6799-5p,
hsa-miR-6801-3p, hsa-miR-6807-5p, hsa-miR-6809-3p, hsa-miR-6810-3p, hsa-miR-6812-3p, hsa-miR-6816-5p, hsa-miR-6817-3p, hsa-miR-6821-3p, hsa-miR-6824-3p, hsa-miR-6829-3p, hsa-miR-6833-3p, hsa-miR-6836-3p, hsa-miR-6838-5p, hsa-miR-6840-3p, hsa-miR-6842-5p, hsa-miR-6843-3p, hsa-miR-6845-5p, hsa-miR-6848-3p, hsa-miR-6849-3p, hsa-miR-6852-5p, hsa-miR-6853-3p, hsa-miR-6856-3p, hsa-miR-6866-3p, hsa-miR-6867-5p, hsa-miR-6868-3p,
hsa-miR-6870-5p, hsa-miR-6873-3p, hsa-miR-6875-3p, hsa-miR-6880-5p, hsa-miR-6883-3p, hsa-miR-6883-5p, hsa-miR-6884-5p, hsa-miR-6885-5p, hsa-miR-6887-5p, hsa-miR-6890-3p, hsa-miR-7-5p, hsa-miR-708-5p, hsa-miR-7106-5p, hsa-miR-7108-3p, hsa-miR-7109-5p, hsa-miR-7110-3p, hsa-miR-7110-5p, hsa-miR-7111-5p, hsa-miR-7151-3p, hsa-miR-7153-3p, hsa-miR-7154-5p, hsa-miR-7155-3p, hsa-miR-7157-5p, hsa-miR-7159-3p, hsa-miR-744-5p,
hsa-miR-760, hsa-miR-764, hsa-miR-769-3p, hsa-miR-769-5p, hsa-miR-7702, hsa-miR-7977, hsa-miR-8052, hsa-miR-8055, hsa-miR-8060, hsa-miR-8071, hsa-miR-8485, hsa-miR-874-3p, hsa-miR-887-5p, hsa-miR-892b, hsa-miR-92a-2-5p, hsa-miR-92a-3p, hsa-miR-92b-3p, hsa-miR-93-5p, hsa-miR-939-3p, hsa-miR-942-5p, hsa-miR-99a-5p
